Organism: Drosophila melanogaster
Source: Alliance of Genome Resources disease annotations
Evidence codes: IEA electronic annotation

Associated genes (1):
- dpp (decapentaplegic): implicated via orthology, IEA based on BMP2 (Hsa)

Disease: short stature, facial dysmorphism, and skeletal anomalies with or without cardiac anomalies 1
A syndrome characterized by distinctive facial features including midface retrusion, short upturned nose, long philtrum, high-arched or cleft palate, and variable degrees of micrognathia and dental crowding with keletal anomalies including patterning defects of the axial skeleton, characterized by 11 pairs of ribs and brachydactyly of the fifth ray that has material basis in heterozygous mutation in the BMP2 gene on chromosome 20p12.
Identifier: DOID:0060989
Synonyms: SSFSC1
Parent terms: is a autosomal dominant disease; is a Short Stature, Facial Dysmorphism, and Skeletal Anomalies with or without Cardiac Anomalies
